PYURF (Homo sapiens): relations recorded in curated interaction databases

PYURF interacts with ABAT (BioGRID) [PMID 31536960]; COQ5 (BioGRID) [PMID 27499296]; GSTO1 (BioGRID) [PMID 31536960]; HEBP1 (BioGRID) [PMID 31536960]; HINT2 (BioGRID) [PMID 31536960]; PDK1 (IntAct/BioGRID) [PMID 29568061]; PGD (BioGRID) [PMID 31536960]; PIGA (HPRD) [PMID 16162815].